Organism: Homo sapiens
Source: Harmonizome dataset GO Molecular Function Annotations 2025
Set type: molecular function
Association: gene-molecular function associations from curated gene annotations
Measurement: association by literature curation

Genes (14):
SLC25A18, SLC13A3, SLC25A12, SLC25A22, SLC13A2, SLC25A13, SLC13A5, SLC1A4, SLC16A1, SLC1A1, SLC25A10, UCP2, SLC1A5, SLC1A6

Gene set: C4-dicarboxylate transmembrane transporter activity
Catalysis of the transfer of C4-dicarboxylate from one side of the membrane to the other. (Gene Ontology, GO_0015556)
Link: http://amigo.geneontology.org/amigo/term/GO:0015556
